# supramolecular fiber organization (GO:0097435)

Organism: Mus musculus
Source: miEAA, GO Annotations indirect mature

microRNAs (21):
mmu-miR-466q, mmu-miR-132-3p, mmu-miR-466f-3p, mmu-miR-9-5p, mmu-miR-669c-3p, mmu-miR-29b-3p, mmu-miR-7b-5p, mmu-miR-467a-5p, mmu-miR-3105-5p, mmu-let-7e-5p, mmu-miR-329-5p, mmu-miR-7013-3p, mmu-miR-7214-5p, mmu-miR-27a-3p, mmu-miR-29a-3p, mmu-miR-684, mmu-miR-7234-5p, mmu-miR-136-5p, mmu-miR-467f, mmu-miR-23a-3p, mmu-miR-3572-3p
